Organism: Caenorhabditis elegans
Source: Alliance of Genome Resources curated wild-type expression

Genes expressed here (4):
- elt-6 (Transcription factor elt-6): (Nematoda Life Stage, in situ reporter) PMID:11532911
- ten-1 (EGF-like domain-containing protein;Teneurin-1;Tox-GHH domain-containing protein): (Nematoda Life Stage, in situ reporter) PMID:15936327
- egl-18 (Putative transcription factor egl-18): (Nematoda Life Stage, in situ reporter) PMID:11532911
- hlh-14 (Helix-loop-helix protein 14): (Nematoda Life Stage, in situ reporter) PMID:14627726

Structure: ABprapppaa
embryonic cell
Identifier: WBbt:0006234
Parent terms: is a embryonic cell
